# chromosome condensation

Organism: Canis lupus familiaris
Source: Gene Ontology annotations
Aspect: biological process
Evidence codes: IBA biological aspect of ancestor; IEA electronic annotation

The progressive compaction of dispersed interphase chromatin into threadlike chromosomes prior to mitotic or meiotic nuclear division, or during apoptosis, in eukaryotic cells.

Genes annotated directly (3):
- A0A8I3PMJ3: involved in, IBA; IEA
- H1-0 (H1.0 linker histone): involved in, IBA; IEA
- H1-4 (H1.4 linker histone, cluster member): involved in, IBA; IEA

Genes annotated directly: involved in, IBA (4):
- A0A8I3NNQ0
- A0A8I3PNY9
- H1-3 (H1.3 linker histone, cluster member)
- H1-5 (H1.5 linker histone, cluster member)

Genes annotated directly: involved in, IEA (4):
CBX5 EHMT2 NCAPD2 NCAPH2

Further genes annotated to more specific terms (14):
- A0A8I3S0P2
- AKAP8 (A-kinase anchoring protein 8)
- ERN2 (endoplasmic reticulum to nucleus signaling 2)
- LOC100683373 (nucleolar and spindle-associated protein 1-like)
- LOC119864915 (nucleolar and spindle-associated protein 1-like)
- LOC119868166 (nucleolar and spindle-associated protein 1-like)
- NCAPD3 (non-SMC condensin II complex subunit D3)
- NCAPG (non-SMC condensin I complex subunit G)
- NCAPH (non-SMC condensin I complex subunit H)
- PHF13 (PHD finger protein 13)
- SMC2 (structural maintenance of chromosomes 2)
- SMC4 (structural maintenance of chromosomes 4)
- TOP2A (DNA topoisomerase II alpha)
- TTN (titin)

Identifier: GO:0030261
Synonyms: eukaryotic chromosome condensation; nuclear chromosome condensation
Parent terms: is a chromosome organization
Child terms with annotated genes: mitotic chromosome condensation (13); meiotic chromosome condensation (3); apoptotic chromosome condensation (2)
